Organism: Schizosaccharomyces pombe
Source: PomBase single-locus phenotype annotations

Genes whose perturbation gives this phenotype (1):
- atf1 (Atf-CREB family transcription factor Atf1): atf1delta (deletion, cell growth assay) PMID:16141205

Phenotype: normal growth on methylglyoxal
A phenotype in which vegetative cell population growth is normal (i.e. indistinguishable from wild type) in a medium containing methylglyoxal.
Identifier: FYPO:0004348
Synonyms: normal cell population growth in presence of methylglyoxal; normal cell population growth on methylglyoxal; normal vegetative cell population growth on methylglyoxal
Parent terms: is a normal vegetative cell population growth
